Organism: Homo sapiens
Source: Alliance of Genome Resources disease annotations
Evidence codes: IAGP association of genotype and phenotype

Associated genes (6):
- GNAT1 (G protein subunit alpha transducin 1): implicated, IAGP PMID:8673138
- GRK1 (G protein-coupled receptor kinase 1): implicated, IAGP PMID:9020843
- NYX (nyctalopin): implicated, IAGP PMID:11062471; IAGP
- RDH5 (retinol dehydrogenase 5): implicated, IAGP PMID:10617778
- RHO (rhodopsin): implicated, IAGP PMID:8358437
- RLBP1 (retinaldehyde binding protein 1): implicated, IAGP PMID:11453974

Further genes annotated to more specific terms (12):
- TRPV3 (transient receptor potential cation channel subfamily V member 3)
- CABP4 (calcium binding protein 4)
- GNB3 (G protein subunit beta 3)
- TRPM1 (transient receptor potential cation channel subfamily M member 1)
- GUCY2D (guanylate cyclase 2D, retinal)
- LRIT3 (leucine rich repeat, Ig-like and transmembrane domains 3)
- SAG (S-antigen visual arrestin)
- GRM6 (glutamate metabotropic receptor 6)
- GPR179 (G protein-coupled receptor 179)
- PDE6B (phosphodiesterase 6B)
- SLC24A1 (solute carrier family 24 member 1)
- CACNA1F (calcium voltage-gated channel subunit alpha1 F)

Disease: night blindness
A retinal disease that is characterized by difficulty or the inability to see in relatively low light.
Identifier: DOID:8499
Synonyms: nyctalopia
Parent terms: is a retinal disease; is a Vision Disorders
Child terms with annotated genes: hereditary night blindness (16)
